# positive regulation of miRNA catabolic process

Organism: Mus musculus
Source: Gene Ontology annotations
Aspect: biological process
Evidence codes: IDA direct assay; IEA electronic annotation; ISO sequence orthology; ISS sequence or structural similarity

Any process that activates or increases the frequency, rate or extent of miRNA catabolic process.

Genes annotated directly (4):
- Pnpt1 (polyribonucleotide nucleotidyltransferase 1): involved in, ISS; IEA; ISO
- Zswim8 (zinc finger SWIM-type containing 8): involved in, IDA PMID:33184237; ISO
- Zc3h12a (zinc finger CCCH type containing 12A): involved in, IEA; ISO
- Lin28b (lin-28 homolog B): involved in, IEA; ISO

Identifier: GO:2000627
Synonyms: positive regulation of microRNA catabolic process
Parent terms: is a positive regulation of catabolic process; is a regulation of miRNA catabolic process; is a positive regulation of miRNA metabolic process
Regulates: positively regulates miRNA catabolic process
